# TGBC11TKB

Organism: Homo sapiens
Source: Harmonizome dataset Sanger Dependency Map Cancer Cell Line Proteomics
Set type: cell line
Association: gene-cell line associations by differential expression of genes across cell lines
Measurement: protein expression by mass spectrometry

cell line derived from Gastric Carcinoma Metastasis (Cell Model Passports, SIDM00251)

Higher abundance (99):
- ACY1 (aminoacylase 1)
- ADI1 (acireductone dioxygenase 1)
- ADIRF (adipogenesis regulatory factor)
- AIMP1 (aminoacyl tRNA synthetase complex interacting multifunctional protein 1)
- ALDOC (aldolase, fructose-bisphosphate C)
- AP1M1 (adaptor related protein complex 1 subunit mu 1)
- ARFIP2 (ARF interacting protein 2)
- ASNS (asparagine synthetase (glutamine-hydrolyzing))
- ATF7 (activating transcription factor 7)
- CBR1 (carbonyl reductase 1)
- CCDC6 (coiled-coil domain containing 6)
- CCT6B (chaperonin containing TCP1 subunit 6B)
- CFDP1 (chromatin remodeling protein CFDP1)
- CIAPIN1 (cytokine induced apoptosis inhibitor 1)
- CLUH (CLUH binding protein of NUMT mRNA)
- CNDP2 (carnosine dipeptidase 2)
- COG5 (component of oligomeric golgi complex 5)
- COL10A1 (collagen type X alpha 1 chain)
- COQ9 (coenzyme Q9)
- CSTB (cystatin B)
- DBI (diazepam binding inhibitor, acyl-CoA binding protein)
- DCPS (decapping enzyme, scavenger)
- DDAH1 (dimethylarginine dimethylaminohydrolase 1)
- DHRS11 (dehydrogenase/reductase 11)
- DIAPH1 (diaphanous related formin 1)
- DNPH1 (2'-deoxynucleoside 5'-phosphate N-hydrolase 1)
- DOCK6 (dedicator of cytokinesis 6)
- ECHS1 (enoyl-CoA hydratase, short chain 1)
- EIF4B (eukaryotic translation initiation factor 4B)
- EPS15L1 (epidermal growth factor receptor pathway substrate 15 like 1)
- ERCC4 (ERCC excision repair 4, endonuclease catalytic subunit)
- FASN (fatty acid synthase)
- FKBP4 (FKBP prolyl isomerase 4)
- GCLC (glutamate-cysteine ligase catalytic subunit)
- GCSH (glycine cleavage system protein H)
- GFPT1 (glutamine--fructose-6-phosphate transaminase 1)
- GLOD4 (glyoxalase domain containing 4)
- GMEB1 (glucocorticoid modulatory element binding protein 1)
- GPD1L (glycerol-3-phosphate dehydrogenase 1 like)
- GPHN (gephyrin)
- HEATR3 (HEAT repeat containing 3)
- HEBP2 (heme binding protein 2)
- HMBS (hydroxymethylbilane synthase)
- HPF1 (histone PARylation factor 1)
- IDH1 (isocitrate dehydrogenase (NADP(+)) 1)
- IGF2BP1 (insulin like growth factor 2 mRNA binding protein 1)
- IMPDH2 (inosine monophosphate dehydrogenase 2)
- IPO11 (importin 11)
- IQGAP2 (IQ motif containing GTPase activating protein 2)
- IST1 (IST1 factor associated with ESCRT-III)
- LARP1B (La ribonucleoprotein 1B)
- LGALSL (galectin like)
- LIMS1 (LIM zinc finger domain containing 1)
- LOC101928236 (uncharacterized LOC101928236)
- LOC102724603 (uncharacterized LOC102724603)
- LOC105371474
- LOC105375230 (uncharacterized LOC105375230)
- LRRFIP1 (LRR binding FLII interacting protein 1)
- MANF (mesencephalic astrocyte derived neurotrophic factor)
- METAP1 (methionyl aminopeptidase 1)
- MNX1 (motor neuron and pancreas homeobox 1)
- MTCL2 (microtubule crosslinking factor 2)
- NLE1 (notchless homolog 1)
- NOL3 (nucleolar protein 3)
- P3H2 (prolyl 3-hydroxylase 2)
- PAFAH1B2 (platelet activating factor acetylhydrolase 1b catalytic subunit 2)
- PCYT2 (phosphate cytidylyltransferase 2, ethanolamine)
- PDCL (phosducin like)
- PKM (pyruvate kinase M1/2)
- PKP1 (plakophilin 1)
- PLCB3 (phospholipase C beta 3)
- PLS1 (plastin 1)
- PMM2 (phosphomannomutase 2)
- PODXL (podocalyxin like)
- PSMD5 (proteasome 26S subunit, non-ATPase 5)
- PSME1 (proteasome activator subunit 1)
- RALGAPA1 (Ral GTPase activating protein catalytic subunit alpha 1)
- REXO2 (RNA exonuclease 2)
- RFC2 (replication factor C subunit 2)
- RNF126 (ring finger protein 126)
- S100A13 (S100 calcium binding protein A13)
- SCAF1 (SR-related CTD associated factor 1)
- SEC24C (SEC24 homolog C, COPII component)
- SERPINB5 (serpin family B member 5)
- SLC4A2 (solute carrier family 4 member 2)
- SLK (STE20 like kinase)
- SOD1 (superoxide dismutase 1)
- SORD (sorbitol dehydrogenase)
- SP1 (Sp1 transcription factor)
- TBC1D4 (TBC1 domain family member 4)
- THOC3 (THO complex subunit 3)
- TIMM13 (translocase of inner mitochondrial membrane 13)
- TPI1 (triosephosphate isomerase 1)
- TRAF2 (TNF receptor associated factor 2)
- TRMT1L (tRNA methyltransferase 1L)
- TTLL12 (tubulin tyrosine ligase like 12)
- TXN (thioredoxin)
- UCHL5 (ubiquitin C-terminal hydrolase L5)
- UGDH (UDP-glucose 6-dehydrogenase)

Lower abundance (100):
ABHD16A AGXT ALG1 AQR ARID1B ATG4B AURKA BCR CAPN7 CBX4 CBX5 CCDC71 CD276 CDC42BPA CDYL CFL2 CLPTM1 CNOT12 COX7A2L CPSF3 CRBN CSTF3 DAP3 DAPK1 DDX59
DERL1 DNAJB11 DOCK9 EIF2AK3 EPHA1 FBXL20 FERMT1 FGFR1OP2 GALNT7 GBA1 GPR50 GSK3A HARS2 HDAC2 HELLS HOXA10 KIF20B KRT77 LYRM4 MAD2L1 MAN2B1 MDC1 MEA1 MED19 MED24
MORC3 MSN NCBP1 NDFIP2 NDUFB6 NFS1 NUP155 ORC3 P3H3 PARP2 PDSS1 PGPEP1 PHYKPL PIGK POLDIP2 POLR1E POLR2B PRMT7 PSMG3 RBBP5 RBM12B RGS19 RPL26 SAFB2 SCAF4
SDSL SFI1 SGPL1 SGTB SKA3 SLC12A7 SLC25A6 SLC38A1 SPECC1L SSX8P STK3 TDRD5 THNSL1 TIMM10B TMEM126A TMEM184C TOMM5 TOR1B TRA2B TTC17 UBL7 URB1 VPS45 ZFR ZNF24

Link: https://cellmodelpassports.sanger.ac.uk/passports/SIDM00251
